# gastrointestinal stromal tumor

Organism: Rattus norvegicus
Source: Rat Genome Database disease ontology annotations
Evidence codes: ISO sequence orthology; ISS sequence or structural similarity

All tumors in the GASTROINTESTINAL TRACT arising from mesenchymal cells (MESODERM) except those of smooth muscle cells (LEIOMYOMA) or Schwann cells (SCHWANNOMA).

Genes annotated directly (78):
- Apc (APC regulator of WNT signaling pathway): ISO from ClinVar PMID:25741868
- Atm (ATM serine/threonine kinase): ISO from ClinVar PMID:11606401
- B9d1 (B9 domain containing 1): ISO from CTD PMID:27793025
- Bag6 (BAG cochaperone 6): disease progression, ISO PMID:28197361
- Boc (BOC cell adhesion associated, oncogene regulated): ISO from CTD PMID:27793025
- Braf (B-Raf proto-oncogene, serine/threonine kinase): ISO from ClinVar PMID:12068308; ISS from MouseDO
- C2cd3 (C2 domain containing 3 centriole elongation regulator): ISO from CTD PMID:27793025
- Cc2d2a (coiled-coil and C2 domain containing 2A): ISO from CTD PMID:27793025
- Cd3e (CD3 epsilon subunit of T-cell receptor complex): ISO from CTD PMID:27793025
- Cdon (cell adhesion associated, oncogene regulated): ISO from CTD PMID:27793025
- Csf1r (colony stimulating factor 1 receptor): ISO PMID:21171987
- Ctnna1 (catenin alpha 1): ISO from CTD PMID:27793025
- Disp1 (dispatched RND transporter family member 1): ISO from CTD PMID:27793025
- Dmd (dystrophin): ISO from CTD PMID:24793134
- Dyrk2 (dual specificity tyrosine phosphorylation regulated kinase 2): ISO from CTD PMID:27793025
- Elp4 (elongator acetyltransferase complex subunit 4): ISO from CTD PMID:27793025
- Entrep3 (endosomal transmembrane epsin interactor 3): ISO from ClinVar PMID:28492532
- Fbxo28 (F-box protein 28): ISO from ClinVar PMID:28492532
- Flt3 (Fms related receptor tyrosine kinase 3): ISO PMID:21171987
- Foxf1 (forkhead box F1): ISO from CTD PMID:27793025
- Gli1 (GLI family zinc finger 1): ISO from CTD PMID:27793025
- Gli2 (GLI family zinc finger 2): ISO from CTD PMID:27793025
- Gli3 (GLI family zinc finger 3): ISO from CTD PMID:27793025
- Glis2 (GLIS family zinc finger 2): ISO from CTD PMID:27793025
- Gpr161 (G protein-coupled receptor 161): ISO from ClinVar PMID:28492532
- Hhat (hedgehog acyltransferase): ISO from CTD PMID:27793025
- Hhip (Hedgehog-interacting protein): ISO from CTD PMID:27793025
- Hipk1 (homeodomain interacting protein kinase 1): ISO from CTD PMID:27793025
- Hipk2 (homeodomain interacting protein kinase 2): ISO from CTD PMID:27793025
- Ift172 (intraflagellar transport 172): ISO from CTD PMID:27793025
- Ift52 (intraflagellar transport 52): ISO from CTD PMID:27793025
- Ift88 (intraflagellar transport 88): ISO from CTD PMID:27793025
- Igfn1 (immunoglobulin-like and fibronectin type III domain containing 1): ISO from ClinVar PMID:28492532
- Ihh (Indian hedgehog signaling molecule): ISO from CTD PMID:27793025
- Kif3a (kinesin family member 3a): ISO from CTD PMID:27793025
- Kit (KIT proto-oncogene receptor tyrosine kinase): ISO from OMIM; ISO from ClinVar PMID:10224103; ISO from CTD PMID:16740725; 2 more | disease progression, ISO PMID:30983504
- Kras (KRAS proto-oncogene, GTPase): ISO from ClinVar PMID:12460918
- Mapkapk2 (MAPK activated protein kinase 2): ISO from ClinVar PMID:28492532
- Mir221 (microRNA 221): ISO PMID:21132270
- Mir222 (microRNA 222): ISO PMID:21132270 | disease progression, ISO PMID:30983504
- Mthfr (methylenetetrahydrofolate reductase): ISO from ClinVar PMID:10196703; ISO from ClinVar PMID:11418485
- Mtr (5-methyltetrahydrofolate-homocysteine methyltransferase): ISO from ClinVar PMID:10323741
- Mtrr (5-methyltetrahydrofolate-homocysteine methyltransferase reductase): ISO from ClinVar PMID:25227144
- Ndst1 (N-deacetylase and N-sulfotransferase 1): ISO from CTD PMID:27793025
- Nf1 (neurofibromin 1): ISO from ClinVar PMID:25741868
- Nf2 (NF2, moesin-ezrin-radixin like (MERLIN) tumor suppressor): ISO PMID:11123422
- Nme7 (NME/NM23 family member 7): ISO from CTD PMID:27793025
- Npc1 (NPC intracellular cholesterol transporter 1): ISO from CTD PMID:27793025
- Or2t6 (olfactory receptor family 2 subfamily T member 6): ISO from ClinVar PMID:28492532
- Parp1 (poly (ADP-ribose) polymerase 1): ISO from ClinVar PMID:28492532
- Pdgfra (platelet derived growth factor receptor alpha): ISO from ClinVar PMID:12522257; ISO from ClinVar PMID:16199547; ISO from CTD PMID:20028860
- Prdx6 (peroxiredoxin 6): ISO from ClinVar PMID:28492532
- Ptch1 (patched 1): ISO from CTD PMID:27793025
- Ptch2 (patched 2): ISO from CTD PMID:27793025
- Rab23 (RAB23, member RAS oncogene family): ISO from CTD PMID:27793025
- Rb1 (RB transcriptional corepressor 1): ISO from CTD PMID:27793025
- Rpl24 (ribosomal protein L24): ISO from CTD PMID:27793025
- S100a3 (S100 calcium binding protein A3): ISO from ClinVar PMID:28492532
- Sall3 (spalt-like transcription factor 3): ISO from CTD PMID:27793025
- Sdha (succinate dehydrogenase complex flavoprotein subunit A): ISO from ClinVar PMID:10976639
- Sdhb (succinate dehydrogenase complex iron sulfur subunit B): ISO from CTD; ISO from OMIM; ISO from ClinVar PMID:11404820; 5 more
- Sdhc (succinate dehydrogenase complex subunit C): ISO from CTD; ISO from OMIM; ISO from ClinVar PMID:11062460
- Selp (selectin P): ISO from ClinVar PMID:28492532
- Setd2 (SET domain containing 2, histone lysine methyltransferase): exacerbates, ISO PMID:26338826
- Shh (sonic hedgehog signaling molecule): disease progression, ISO PMID:17007023
- Shmt1 (serine hydroxymethyltransferase 1): ISO from ClinVar PMID:25227144
- Slco1b2 (solute carrier organic anion transporter family member 1B2): treatment, ISO PMID:29054076
- Smo (smoothened, frizzled class receptor): ISO from CTD PMID:27793025
- Stim1 (stromal interaction molecule 1): ameliorates, ISO PMID:29957833
- Stk36 (serine/threonine kinase 36): ISO from CTD PMID:27793025
- Sufu (SUFU negative regulator of hedgehog signaling): ISO from CTD PMID:27793025
- Tert (telomerase reverse transcriptase): susceptibility, ISO PMID:26372813
- Tgfbr2 (transforming growth factor, beta receptor 2): ISO from CTD PMID:27793025
- Tmem17 (transmembrane protein 17): ISO from CTD PMID:27793025
- Tmem231 (transmembrane protein 231): ISO from CTD PMID:27793025
- Tstd1 (thiosulfate sulfurtransferase like domain containing 1): ISO from ClinVar PMID:28492532
- Tulp3 (TUB like protein 3): ISO from CTD PMID:27793025
- Zbtb11 (zinc finger and BTB domain containing 11): ISO from CTD PMID:27793025

Further genes annotated to more specific terms (4):
C8h11orf52, Mir34b, Mir34c, Sdhd

Identifier: DOID:9253
Synonyms: GANT; gastrointestinal stromal neoplasm; gastrointestinal stromal neoplasms; Gastrointestinal Stromal Sarcoma; gastrointestinal stromal tumors; gastrointestinal stromal tumour
Parent terms: is a gastrointestinal system cancer; is a Connective Tissue Neoplasms; is a Gastrointestinal Neoplasms
Child terms with annotated genes: Carney-Stratakis syndrome (6)
